Organism: Candida albicans SC5314
Source: Gene Ontology annotations
Aspect: molecular function
Evidence codes: IBA biological aspect of ancestor

Genes annotated directly (2):
- CAALFM_C209250WA (uncharacterized protein): enables, IBA
- SIW14 (putative tyrosine protein phosphatase): enables, IBA

GO term: inositol diphosphate tetrakisphosphate diphosphatase activity
Catalysis of the reaction: diphospho-1D-myo-inositol tetrakisphosphate + H2O = 1D-myo-inositol pentakisphosphate + phosphate.
Identifier: GO:0052840
Parent terms: is a diphosphoinositol-polyphosphate diphosphatase activity
